Aspergillus Mannitol-1-phosphate 5-dehydrogenase (Asperg mpdA)
Therapeutic Target Database, successful target

Gene: Asperg mpdA
Synonyms: mpdA; MPDH; MPD; M1PDH
Class: Short-chain dehydrogenases reductase
EC number: EC 1.1.1.17
Function: Catalyzes the NAD(H)-dependent interconversion of D- fructose 6-phosphate and D-mannitol 1-phosphate in the mannitol metabolic pathway. Has a strong preference for NADH over NADPH.

Drugs by highest clinical status
Approved: Mannitol (activator)
